Organism: Rattus norvegicus
Source: Gene Ontology annotations
Aspect: molecular function
Evidence codes: ISO sequence orthology

Genes annotated directly (1):
- Tek: enables, ISO

Further genes annotated to more specific terms (75):
- Egfr (epidermal growth factor receptor)
- Ddr2
- Nrg2 (neuregulin 2)
- Ret (ret proto-oncogene)
- Erbb4
- Ddr1
- Epha3 (Eph receptor A3)
- Insrr (insulin receptor-related receptor)
- Epha2 (Eph receptor A2)
- Tgfbr1 (transforming growth factor, beta receptor 1)
- Igf2r (insulin-like growth factor 2 receptor)
- Acvr1b (activin A receptor type 1B)
- Fgfr4 (fibroblast growth factor receptor 4)
- Ros1
- Mup4l1 (major urinary protein 4 like 1)
- Alk
- Flt4
- Erbb3
- Fgfr2 (fibroblast growth factor receptor 2)
- Musk
- Fgfrl1 (fibroblast growth factor receptor-like 1)
- Fgfr1 (Fibroblast growth factor receptor 1)
- Flt3
- Fgfr3 (fibroblast growth factor receptor 3)
- Igf1r (insulin-like growth factor 1 receptor)
- Tyro3 (TYRO3 protein tyrosine kinase)
- Erbb2
- Mertk (MER proto-oncogene, tyrosine kinase)
- Epha10 (EPH receptor A10)
- Pdgfra (platelet derived growth factor receptor alpha)
- Ltk
- Efemp1 (EGF-like fibulin extracellular matrix protein 1)
- Tgfbr2 (transforming growth factor, beta receptor 2)
- Epha4 (Eph receptor A4)
- Epha1 (Eph receptor A1)
- Bmpr1b (bone morphogenetic protein receptor type 1B)
- Epha7 (Eph receptor A7)
- Ly6g6e (lymphocyte antigen 6 family member G6E)
- Nrp1 (neuropilin 1)
- Ephb1 (Eph receptor B1)
- Eng (endoglin)
- Tgfbr3 (transforming growth factor beta receptor 3)
- Ephb6 (Eph receptor B6)
- Epha5 (EPH receptor A5)
- Bmpr1a (bone morphogenetic protein receptor type 1A)
- Tgfbr3l (transforming growth factor beta receptor 3 like)
- Ephb3 (Eph receptor B3)
- Tie1 (tyrosine kinase with immunoglobulin-like and EGF-like domains 1)
- Met
- Insr (insulin receptor)
- Pdgfrb (platelet derived growth factor receptor beta)
- Sostdc1 (sclerostin domain containing 1)
- Epha8 (Eph receptor A8)
- Ephb4 (EPH receptor B4)
- Acvr2b (activin A receptor type 2B)
- Pdgfrl (platelet-derived growth factor receptor-like)
- Kdr
- Csf1r (colony stimulating factor 1 receptor)
- Flt1
- Acvr1 (activin A receptor type 1)
- Kit
- Bmpr2 (bone morphogenetic protein receptor type 2)
- Acvrl1 (activin A receptor like type 1)
- Nrp2 (neuropilin 2)
- Ntrk3
- Epha6 (Eph receptor A6)
- Ephb2 (Eph receptor B2)
- Ntrk2
- Ntrk1
- Hjv (hemojuvelin BMP co-receptor)
- Mst1r (macrophage stimulating 1 receptor)
- Amhr2 (anti-Mullerian hormone receptor type 2)
- Acvr2a (activin A receptor type 2A)
- Acvr1c (activin A receptor type 1C)
- Axl

GO term: transmembrane receptor protein kinase activity
Combining with a signal and transmitting the signal from one side of the membrane to the other to initiate a change in cell activity by catalysis of the reaction: a protein + ATP = a phosphoprotein + ADP.
Identifier: GO:0019199
Parent terms: is a protein kinase activity; is a transmembrane signaling receptor activity
Child terms with annotated genes: transmembrane receptor protein serine/threonine kinase activity (21); transmembrane receptor protein tyrosine kinase activity (58)
